Organism: Saccharomyces cerevisiae S288C
Source: Saccharomyces Genome Database phenotype annotations

Genes whose perturbation gives this phenotype (3):
- PAN6 (pantoate--beta-alanine ligase PAN6): null, classical genetics PMID:19266201; null, classical genetics PMID:25572876
- CAB5 (putative dephospho-CoA kinase): reduction of function, classical genetics, elevated temperature (37°C), unable to grow in the absence of panthenate at 37°C, and significantly growth impaired at 23°C and 2 PMID:24360804
- ECM31 (3-methyl-2-oxobutanoate hydroxymethyltransferase): null, classical genetics PMID:19266201

Phenotype: auxotrophy (pantothenate)
Parent terms: is a auxotrophy
